Organism: Homo sapiens
Source: singleCellBase
Tissue: Lung

Markers, PMID 32109386 (36):
ERICH3, ANKUB1, KCNE1, SLC7A2, LRRC10B, HS3ST6, EPB41L4B, DYNLT5, SAXO2, OMG, MUC16, AC013264.2, PRR29, FRMPD2, MAP6, CFAP263, CDHR3, DHRS9, CCDC17, CFAP74, PLPPR3, TEX26, WI2-1959D15.1, CCDC190, PLAAT2,
CCDC170, PSCA, AK7, TSPAN19, MB, ABCA13, IFI27, NWD1, DNAH2, KRT4, GSTA2

Cell type: Intermediate ciliated, Lung
Papers: In Vitro and In Vivo Development of the Human Airway at Single-Cell Resolution
